Relations of Homo sapiens PLPP4 in curated interaction databases, through Pathway Commons

PLPP4 interacts with ANKRD46 (IntAct/BioGRID) [PMID 32296183]; ARL13B (IntAct/BioGRID) [PMID 32296183]; ATP6V0A1 (BioGRID) [PMID 33961781]; ATP6V0A2 (BioGRID) [PMID 33961781]; ATP6V0D2 (BioGRID) [PMID 33961781]; BCL2L13 (IntAct/BioGRID) [PMID 32296183]; BIK (IntAct/BioGRID) [PMID 32296183]; BMP10 (IntAct/BioGRID) [PMID 32296183]; CD74 (IntAct/BioGRID) [PMID 32296183]; CISD2 (IntAct/BioGRID) [PMID 32296183]; CPLX4 (IntAct/BioGRID) [PMID 32296183]; CREB3L1 (IntAct/BioGRID) [PMID 32296183]; CYB5B (IntAct/BioGRID) [PMID 32296183]; ERGIC3 (IntAct/BioGRID) [PMID 32296183]; EVI2A (IntAct/BioGRID) [PMID 32296183]; FAM209A (IntAct/BioGRID) [PMID 32296183]; FAM234B (BioGRID) [PMID 33961781]; FRMD3 (IntAct/BioGRID) [PMID 32296183]; GET1 (IntAct/BioGRID) [PMID 32296183]; GJA1 (IntAct/BioGRID) [PMID 32296183]; GJB5 (IntAct/BioGRID) [PMID 32296183]; GOSR1 (BioGRID) [PMID 33961781]; GPX8 (IntAct/BioGRID) [PMID 32296183]; HMOX1 (BioGRID) [PMID 33961781]; LMNA (BioGRID) [PMID 24623722].
PLPP4 interacts with LRRC59 (IntAct/BioGRID) [PMID 32296183]; MGST3 (IntAct/BioGRID) [PMID 32296183]; PAGE1 (IntAct/BioGRID) [PMID 32296183]; PDZK1IP1 (IntAct/BioGRID) [PMID 32296183]; PSCA (BioGRID) [PMID 32296183]; RNF114 (BioGRID) [PMID 33961781]; RNF166 (BioGRID) [PMID 33961781]; SAR1A (IntAct) [PMID 32296183]; SEC62 (BioGRID) [PMID 33961781]; SGPL1 (IntAct/BioGRID) [PMID 32296183]; SLC35A1 (IntAct/BioGRID) [PMID 32296183]; SSMEM1 (IntAct/BioGRID) [PMID 32296183]; STX1A (IntAct/BioGRID) [PMID 32296183]; STX2 (IntAct/BioGRID) [PMID 32296183]; STX5 (BioGRID) [PMID 33961781]; STX8 (BioGRID) [PMID 33961781]; STXBP1 (BioGRID) [PMID 33961781]; STXBP2 (BioGRID) [PMID 33961781]; STXBP3 (BioGRID) [PMID 33961781]; SYT2 (IntAct/BioGRID) [PMID 32296183]; TAX1BP1 (BioGRID) [PMID 33961781]; TMEM139 (IntAct/BioGRID) [PMID 32296183]; TMEM45B (IntAct/BioGRID) [PMID 32296183]; TNFSF9 (BioGRID) [PMID 33961781]; UBB (BioGRID) [PMID 33961781].
PLPP4 interacts with UPK1B (IntAct/BioGRID) [PMID 32296183].